Gene set: OCI-LY-19
Species: Homo sapiens
Database: Harmonizome dataset Sanger Dependency Map Cancer Cell Line Proteomics
Description: cell line derived from B-Cell Non-Hodgkin's Lymphoma Tumour (Cell Model Passports, SIDM00460)
Link: https://cellmodelpassports.sanger.ac.uk/passports/SIDM00460
Set type: cell line
Association: gene-cell line associations by differential expression of genes across cell lines
Measurement: protein expression by mass spectrometry

Higher abundance (100):
RPL37A, SNRPD1, HAT1, SNRPD2, RCC2, ZNF101, DDX39B, ID3, XPO5, RPL4, RAN, PSME1, RPS15A, RPL15, STK38, RPL21, PSMB3, TOP2B, TAS2R13, PFKL, RPL3, RCHY1, RPL7, UHRF1, RPL18,
ELF1, PALD1, HMGB1, ALDH1A2, RPL27, GLRX, ZHX2, LAT2, RPL35A, KCP, RPL6, PPP1R18, UQCR11, RNASEH2A, MTHFD1L, RPL30, SLN, TRAPPC11, GNL1, RPL32, PRKDC, SRPK1, DDX39A, ADAT2, LRRK1,
RPS11, KIFC1, RPS23, CTSH, BARHL1, RPS16, ELAC2, PSMB8, NUDT3, PSME2, CFAP20, NFKB1, RPL9, PRKAB1, RPL22L1, DDX60, RPL13A, BUB3, PPIL1, ZNF22, RPL34, NR3C1, IGLV1-40, RPS9, FAIM,
RCSD1, ITGA4, GBE1, STIM1, AIMP2, AKAP12, SRSF12, SEC24B, PTMA, NXN, CDS1, LOC102723922, PPP1CA, RPS26, UBASH3B, RPL18A, MCM5, ADAMTS2, TDP2, PRMT1, EEF1E1, ADK, TIAL1, RPL28, BYSL

Lower abundance (97):
MED24, RBPMS, RRBP1, PDP1, UBE2F, PCYOX1L, EBAG9, SLC39A14, ITPRIP, YBEY, SERPINH1, CLTCL1, VAPB, PLP2, RHOXF1, PLBD2, KIDINS220, MINPP1, KANK1, TOLLIP, CD46, P4HB, TOR1AIP2, RAB13, FAM50A,
CEP57, FLVCR1, PIGS, YIPF5, IFT20, DNAJB11, FYCO1, TRDN, PRDX5, GNA11, PLAU, THNSL1, ALDH4A1, PLOD1, GLIPR2, EMD, ACAD10, PHC1, NFS1, HSPA5, ZNHIT3, TMTC3, EMC2, PAK4, USP16,
CCDC134, SEC61B, LMAN2, VCL, CTNNA2, OS9, TMEM165, COLGALT1, LRPAP1, TDRKH, PTTG1IP, PGAM5, C19orf25, COPS7A, PDIA3, BNIP1, PKN2, TOR1A, PHC3, S100A6, C2CD2L, PIGK, ATP6AP1, RAP1A, ALPK3,
SYTL1, PLXNA1, ATP6AP2, DDRGK1, PON2, ISG15, CEBPB, LPIN1, CCNH, SEL1L, SIPA1L3, LAMTOR1, FUT8, AGR2, STX5, AGK, LGALS8, DNAJC11, TMEM98, ALDH2, WDR47, CDH26
